Organism: Drosophila melanogaster
Source: FlyEnrichr library GO Biological Process 2018
Set type: genes annotated to a Gene Ontology biological process

Genes (36):
alka, Bmcp, CG10413, CG12773, CG16736, CG5002, CG5404, CG6125, CG6927, CG6928, CG7912, CG9702, CG9717, ClC-a, ClC-b, ClC-c, Dic1, Dic2, Dic3, Dic4, Esp, GluClalpha, HisCl1, kcc, Mpcp1,
Mpcp2, MRP, NaPi-III, Ncc69, Ndae1, NKCC, ort, pHCl-1, pHCl-2, Prestin, SecCl

Gene set: inorganic anion transmembrane transport (GO:0098661)
